regulation of defense response
Bos taurus, Gene Ontology annotations

Any process that modulates the frequency, rate or extent of a defense response.

Identifier: GO:0031347
Parent terms: is a regulation of response to stress
Regulates: regulates defense response
Child terms with annotated genes: regulation of antimicrobial humoral response (4); negative regulation of defense response (118); positive regulation of defense response (245); regulation of innate immune response (276); regulation of defense response to virus (32); regulation of inflammatory response (180); regulation of defense response to fungus (3); regulation of defense response to bacterium (8); regulation of behavioral fear response (5)
Aspect: biological process
Further genes annotated only to more specific terms: 447
Evidence codes: IEA electronic annotation

Genes annotated directly (2):
- LACC1 (laccase domain containing 1): involved in, IEA
- FBXL2 (F-box and leucine rich repeat protein 2): involved in, IEA
